ear morphogenesis
Homo sapiens, Harmonizome dataset GO Biological Process Annotations 2015

The process in which the anatomical structures of the ear are generated and organized. The ear is the sense organ in vertebrates that is specialized for the detection of sound, and the maintenance of balance. Includes the outer ear and middle ear, which collect and transmit sound waves; and the inner ear, which contains the organs of balance and (except in fish) hearing. Also includes the pinna, the visible part of the outer ear, present in some mammals. (Gene Ontology, GO_0042471)

Link: http://amigo.geneontology.org/amigo/term/GO:0042471
Set type: biological process

Genes (4):
WDR19 TBX1 NIPBL GJB6
